# scapuloperoneal myopathy

Organism: Xenopus tropicalis
Source: Alliance of Genome Resources disease annotations
Evidence codes: IEA electronic annotation

A muscular dystrophy which begins at the lower legs and affects the shoulder region earlier and more severely than distal arm.

Associated genes (1):
- fhl1 (four and a half LIM domains 1): implicated via orthology, IEA based on FHL1 (Hsa), Fhl1 (Mmu)

Further genes annotated to more specific terms (16):
LOC100485637 LOC100493121 LOC100495065 LOC100495212 LOC100495802 LOC100495968 LOC101730386 myh13 myh15 myh2 myh3 myh4 myh4l myh7b myh7l myh8

Identifier: DOID:0060253
Parent terms: is a Emery-Dreifuss muscular dystrophy
Child terms with annotated genes: autosomal dominant hyaline body myopathy (16)
